r4 part of descending trigeminal sensory nucleus, oral part
Mus musculus, Enrichr library Allen Brain Atlas

Set type: genes expressed above or below the brain average in a brain structure
Resource: http://www.brain-map.org/

Up-regulated or higher (301):
Acadsb, Actbl2, Adamtsl3, Adcy4, Adcy7, Adi1, Adss1, Aldh18a1, Als2, Amdhd2, Amotl2, Ankib1, APOBEC3B, Apoc2, Arhgap22, Arr3, Arsi, Asb13, Ascl2, Atoh8, Atp1a4, Atpsckmt, B4galt2, Barx1, Baz2b,
Bcl7b, Best2, Bfar, Blvra, Bnc2, Bpifc, Brcc3, Bsnd, C11ORF49, C14ORF37, C16ORF72, C19ORF24, C19ORF25, C2cd2, C2cd3, C4ORF47, Card9, Caskin2, Cblc, Ccdc146, Ccdc77, Cdc25a, Cdk1, Cdkn2aip, Cep290,
Cfap263, Cfap53, Cgrrf1, Cimap1a, Cip2a, Cited1, Clec4a2, Cnfn, Colec10, Commd5, Cops9, Coq10a, Cox11, Cox16, Cpa6, Cpm, Crisp2, Crybb1, Csad, CST9L, Scp2, Ctnnal1, Cxcr6, Cyb5r2, Dbp,
Dcaf10, Dctd, Dhx38, Dnlz, Dok7, Dpp4, Dppa4, Eaf1, Efcab6, Egfl8, Elmod3, Erich6b, Esyt1, Evi2a, Eya4, F10, F9, Faf1, Fahd1, Fap, Fbln7, Fbxo16, Fbxo40, Fcer1a, Fermt3,
Fkbp7, Fn1, Fnta, Foxd3, Foxd4, Frat2, Fstl1, Galk2, Gas2, Gbx2, Gemin7, Gen1, Gfi1, Ggh, Gjb1, Gjb5, Glp2r, Glud1, Gmds, Gpr84, Gsc, Gucy2f, Gsr, Hapln1, Hbp1,
Hccs, Hdx, Higd1b, Hmgxb4, Hoxc4, Htr3b, Ints2, Iqcf5, Irf1, Itgb1bp2, Jmy, Kank4, Kazald1, Kcne4, Kcnip1, Kcnj13, Kcnq4, Khk, Laptm5, Ldlrap1, Lhx4, Lin28a, Litaf, Lmod2, LOC81691,
Lrig2, Lrig3, Lrp2bp, Mab21l1, Mafb, Matn1, Med4, Mms22l, Mogat1, Mrps12, Mtap, Mtf2, Mthfd1l, Mucl3, Myh4, Naalad2, Nacc2, Ndufs6, Nectin4, Neil2, Nek2, Nhlrc3, Notch3, Noto, Nrm,
Nup42, Oma1, OR7C1, Orai3, Orc5, Osbpl6, Osgin1, Otop2, P2rx6, P2ry2, Pafah2, Parva, Pax8, Pcdhgb5, Peli3, Pgls, Pglyrp2, Phox2b, Pi4k2a, Pigh, Pigz, Pkd2l1, Pkn3, Plcd4, Pld1,
Poc5, Pold3, Polg2, Prdm14, Procr, Prps2, Prr5l, Prune2, Pstpip2, Pthlh, Pttg1ip, Rab38, Rabl2, Rassf8, Rbak, Reep4, Renbp, Rftn2, Rhbdd3, Ribc2, Rilp, Rnase11, Rnase6, Rnaseh2a, Rnf216,
Rps6kb1, Rrp36, Rundc1, S100a3, S100g, S1pr2, Samd4, Sanbr, Scrt1, Sdr9c7, Sec13, Senp1, Septin14, Sfrp1, Siglec1, Sirt4, Sla2, Slain2, Slc16a11, Slc16a4, Slc38a9, Smc5, Spag1, Spice1, Spr,
Srpra, Sun5, Surf2, Syt3, Taf6l, Tal2, TAS2R4, Tekt5, Tent5d, Tfdp2, Tfpi2, Tgfbrap1, Thbs2, Thoc1, Timm50, Tipin, Tlr3, Tlr7, Tlx1, Tmcc3, Tmem132c, Tmem245, Tmem71, Tnfrsf13b, Tns4,
Tpra1, Trabd, Trim33, Trim68, Tsc22d2, Tsen15, Tspo2, Ube2f, Ugt2a3, Ulk1, Vipr2, Vps16, Wdr72, Xaf1, Xpo4, Zbtb11, Zbtb22, Zc3h12c, Zcwpw2, Zfp42, Zfp654, Zmat1, ZNF454, ZNF502, Zyg11a,
Zzz3

Down-regulated or lower (300):
Abcb4, Dcc, Abhd14a, Adam10, Adam30, Adarb2, Adgrf1, Agr2, Ak4, Alg10, Alpk3, Amigo2, Amt, Ankrd39, Ankrd6, Dao, Ark2c, Arpc3, Arsj, Ascl1, Asnsd1, Atp6v1e2, Avl9, Avpr1a, Baiap2l2,
Bbs1, Bex4, Brip1, Btbd7, Bub3, C14ORF119, C1ORF50, C2ORF81, Cacna1d, Cacna2d1, Card6, Casp2, Cbll1, Cby1, Ccdc180, Ccdc90b, Ccdc97, Ccnd1, Cd2ap, Cdc42ep4, Cel, Celf4, Cert1, Cfap251, Cgref1,
Chac1, Clcnkb, CLEC18B, Clint1, Cnpy3, Col25a1, Copz1, Copz2, Cpne8, Cpsf6, Cpsf7, Crym, Csnk2a2, Cxadr, CXORF66, Dand5, Dctn4, Dedd2, Dnase1, Ebi3, Edc4, Eef1b2, Ehhadh, Eme1, Ercc1,
Esf1, Evx1, Exoc3, Fads2, Fam117b, Fam135a, Fam181b, Fam76a, Fbxw4, Fcgr2b, Fem1b, Fer, Ferry3, Flrt1, Foxp4, Ftmt, Gapt, Gldc, Glra2, Gnai2, Gorasp2, Gpa33, Gpr153, Gria1, Grn,
Gucy1b1, Hcfc1, Hspa12b, Hspa2, Ift122, Igf1, Igsf8, INS, Irx1, Itgb1, Kat8, Kcna4, Kcnmb4, Kdm6b, Khsrp, KIAA1024L, KIAA1324L, Klf6, Klhdc8b, Klrb1, Krt17, Lars2, Lcn6, Ldha, Leng1,
Lig3, Limd1, Lmod3, LOC100506944, LOC101929327, Lrrc15, Lrrc8d, Lrrn2, Ly6h, Ly96, Lyg2, Map3k10, Map3k2, Marchf10, Mbd6, Mboat7, Mcfd2, Mdfi, Mea1, Med16, Mex3d, Mindy1, Mmp16, Mon1b, Morn1,
Mta1, Mtch1, Myo3b, Nagk, Nags, Ndufb10, Nell2, Neurl4, Nfe2l1, Nfkbil1, Nin, Nos3, Npas1, Npas2, Npepl1, Nprl3, Nr2c2, Nt5dc3, Nudcd1, Opn4, Or10q1, Or11h6, Or4n5, Or6n1, P2rx2,
Pask, Pdcd1, Pde8a, Pdyn, Pdzrn4, Pgrmc2, Phf13, Phyh, Pja2, Pkd1l2, Pkn2, Plekha7, Plekhm3, Plpp2, Pmepa1, Pou5f1, Ppp1r14c, Prpf18, Prph2, Prrc1, Psme3ip1, Ptprn2, Rab1a, Rab20, Raver1,
Rbbp9, Rcn1, Rcor2, Rd3, Rfc5, Rgl3, Rgs8, Rhbdd1, Rhbdl1, Ripk3, Ripply2, Rnase10, Rnase9, Rnf151, Rnf215, Rnpep, Rpap3, Rpl30, Rpl3l, Rras2, Rrp15, Samd12, Sap30bp, Scn2a, Scn2b,
Scn3b, Sdk1, Selenom, Sergef, Serp2, Serpinb7, Sestd1, Sfxn3, Sgsm2, Slc1a5, Gda, Slc26a7, Slc2a13, Slc35f1, Slc39a6, Slc44a5, Snap29, Sox12, Spcs2, Spef1, Spint2, Spred3, Srd5a2, Srsf11, Srsf2,
Ssr4, Steap3, Stoml3, STRA13, Stx11, Stx5a, Syce1, Syn2, Syt5, T, Taf1, Taf12, Taf9b, TAS2R16, Tbc1d8, Tbx3, Tdp1, Tet2, Tfap2c, Tfap2d, Tgfb1, Themis, Tlcd2, Tln1, Tlr9,
Tmem109, Tmem179b, Tmem200a, Tmem201, Tmem212, Tmem74, Tmtc3, Tnfaip8l1, Tnfsf4, Tollip, Trub1, Tspan11, Tspan31, Tspoap1, Tspyl1, Wwp2, Zdhhc22, Zer1, Zfp207, Zfp319, Zfp462, ZNF25, ZNF790, Zscan22, Zw10
